CR3 Mediated Phagocytosis in Neutrophils and Macrophages
Homo sapiens, Enrichr library Elsevier Pathway Collection

Set type: genes taking part in a curated pathway
Resource: http://www.transgene.ru/disease-pathways/

Genes (18):
- C3 (complement C3)
- C3AR1 (complement C3a receptor 1)
- CLIP1 (CAP-Gly domain containing linker protein 1)
- CMD1F
- DIAPH1 (diaphanous related formin 1)
- IQGAP1 (IQ motif containing GTPase activating protein 1)
- ITPR1 (inositol 1,4,5-trisphosphate receptor type 1)
- PLCB1 (phospholipase C beta 1)
- PLCG1 (phospholipase C gamma 1)
- PRKCA (protein kinase C alpha)
- PRKCB (protein kinase C beta)
- PRKCD (protein kinase C delta)
- RAC1 (Rac family small GTPase 1)
- RASGRF1 (Ras protein specific guanine nucleotide releasing factor 1)
- RHOA (ras homolog family member A)
- ROCK1 (Rho associated coiled-coil containing protein kinase 1)
- ROCK2 (Rho associated coiled-coil containing protein kinase 2)
- VIM (vimentin)
